Gene set: URY(WBbt:0005346)
Species: Caenorhabditis elegans
Database: WormEnrichr library Anatomic Associations WormBase 2018
Set type: genes associated with an anatomical structure

Genes (10):
- dkf-2 (Serine/threonine-protein kinase dkf-2)
- eat-4 (Major facilitator superfamily (MFS) profile domain-containing protein;putative vesicular glutamate transporter eat-4)
- glr-1 (Glutamate receptor 1)
- glr-5 (GLutamate Receptor family (AMPA))
- lgc-53 (Neur_chan_memb domain-containing protein)
- pdfr-1 (Calcitonin receptor-like protein 1)
- ser-1 (G-protein coupled receptors family 1 profile domain-containing protein)
- tol-1 (TIR domain-containing protein)
- unc-103 (Cyclic nucleotide-binding domain-containing protein;Potassium voltage-gated channel unc-103)
- vab-3 (Paired box protein 6 homolog)
